CSNK1G2
Homo sapiens, miEAA, miRTarBase mature

microRNAs (24):
- hsa-miR-6768-5p
- hsa-miR-7106-5p
- hsa-miR-1238-3p
- hsa-miR-6780a-3p
- hsa-miR-6881-3p
- hsa-miR-6515-5p
- hsa-miR-627-3p
- hsa-miR-155-5p
- hsa-miR-7111-3p
- hsa-miR-6503-3p
- hsa-miR-4305
- hsa-miR-3121-3p
- hsa-miR-4443
- hsa-miR-7154-3p
- hsa-miR-877-3p
- hsa-miR-1249-5p
- hsa-miR-670-3p
- hsa-miR-569
- hsa-miR-107
- hsa-miR-4759
- hsa-miR-432-5p
- hsa-miR-6825-5p
- hsa-miR-30a-5p
- hsa-miR-6797-5p
